Disease: myofibrillar myopathy 5
Species: Mus musculus
Database: Alliance of Genome Resources disease annotations
Description: A myofibrillar myopathy that has material basis in heterozygous mutation in the FLNC gene on chromosome 7q32.
Identifier: DOID:0080096
Synonyms: filamin C-related myofibrillar myopathy; filaminopathy; filaminopathy, autosomal dominant; MFM5; MFM, filamin C-related
Parent terms: is a autosomal dominant disease; is a myofibrillar myopathy
Evidence codes: IEA electronic annotation; TAS traceable author statement

Associated genes (3):
- Flnc (filamin C, gamma): implicated via orthology, IEA based on FLNC (Hsa), cher (Dme) | implicated, TAS (Flnc<tm1.1Rsdf>) PMID:26472074
- Flnb (filamin, beta): implicated via orthology, IEA based on cher (Dme)
- Flna (filamin, alpha): implicated via orthology, IEA based on cher (Dme)
